# HOXC9 (homeobox C9)

Organism: Homo sapiens
Source: GTRD 20.06
Method: at least one ChIP-seq meta-cluster of the factor in the promoter, -1000 to +100 bp from the transcription start site

Bound genes (2525):
ELL, RNU7-124P, PLA2G4C, ENSG00000258743, ZNF25-DT, TTLL1, HPGD, BBX, ZNF776, PAG1, OGFOD2, LONP1, DKC1, ENSG00000214106, CDK5RAP1, RABGAP1L, PCDHAC2, LOC100128770, PATL1-DT, LOC101927661, ZNF608, MARS1, ZEB2-AS1, LBH, ENSG00000259288,
ATF7IP2, WDPCP, TYW5, MYL6, FGD6, AL365205.4, ATAD5, SH2B1, PDSS2, DCAF8-DT, ENSG00000255439, RSBN1L, KDM5A, LINC02790, ZNF770, PIK3R1, ARNT, ENSG00000267760, CBLL1, H3-3A, RAB3C, ENSG00000258446, PTPA, ENSG00000206828, LENG9,
MAP1A, EWSR1, LOC101927143, IFT122, ZNF148, ACIN1, FFAR3, ENSG00000212127, AC010997.3, UBE2V1, TUBA1A, ENSG00000279123, AGTR1, SLITRK1, YBEY, BANF1, KDM5B, LINS1, KCNH2, PART1, MIR193BHG, ABT1, SENP7, MBNL3, NOC3L,
BCHE, MRFAP1L2, FOXO3, NSMCE3, DNM3, ZNF320, AOPEP, HIPK1, ENSG00000256837, PIGT, MIS18BP1, CREB3L4, ENSG00000282988, ENSG00000255471, AP3M2, VEPH1, GALNT14, SHF, HAND2, MIR3143, ENSG00000260927, LINC01972, ZBTB26, ENSG00000272617, WWOX,
ENSG00000267334, NPAS1, PSMD8, N4BP2L2, AL133551.1, H4C3, ZSCAN31, RNF111, FAM185A, PHPT1, LINC01625, TMEM161A, TICRR, SEPTIN7-DT, NTNG1, SPRY2, CALR3, FSTL4, ROPN1, SAMD10, RNU6-296P, CLPB, ENSG00000268400, RPS13, PEX12,
UBQLN4, SKP2, ACACB, TIMM29, RPS14, MOB4, COQ4, ASPM, AC100791.2, TDRKH, STAMBP, PDCD1, SPART, ZNF462, CPT1C, AC008897.2, DNM1L, LGALS3BP, TBPL1, COPS8-DT, ANGEL1, ENSG00000248092, KIFBP, SF3B5, SNX1,
C15orf62, CCDC9, GAN, BTN3A3, DPYS, NUP42, ATP5MC2, RBM8A, ENSG00000254182, WDR70, FAM228B, ENSG00000278050, RIIAD1, C1QTNF1, TNRC6C, MAN1C1, PXN-AS1, DNAL4, CPSF6, EIF3L, TAF5, KMT2B, ENSG00000213904, UBE2D3, ZNF736,
LRRC37A5P, SPATS2L, UQCC6, CHCHD3, RPS26, ISG20L2, ZNF772, AL139412.1, TBC1D10B, FAM86EP, ZNF775, RAB5B, CHKB-DT, DHFR, ENSG00000279656, CFAP20, INTS4, ENSG00000255292, PRH1-PRR4, RN7SL863P, PIP4P1, TOMM40L, MADD, WSPAR, OGA,
UBE2D2, KIAA0513, STRA6, ESRRB, ENSG00000120709, PFDN6, PIH1D1, GOLM1, DDX5, COL5A2, AL138831.2, ZBTB12, PLOD3, SEMA3C, ADAMTS5, ENSG00000261265, CTU1, ENSG00000272205, ENSG00000230630, CCDC62, EIF3D, FRG1HP, ZFYVE26, ENSG00000249352, OXSR1,
HIBCH, SDR39U1, AC026620.1, IFT80, MAST4, RNU5B-1, JPT2, FER1L6-AS1, CFAP276, RNU4ATAC16P, ENSG00000260170, KHDC4, ENSG00000243300, DGKB, TDRKH-AS1, TOMM40, KCTD3, DESI2, SIRT2, ENSG00000225511, BOD1, LRRC17, ELAVL4, RPS18, FAM161A,
ALDH1A2, AL512306.3, ZFAND6, EPRS1, CMAHP, MAP2, APMAP, RPL3P8, PACSIN2, WDR46, NEMP1, PJVK, CEP128, AC073389.1, COX6A1, MECOM, CFAP96, EIF3F, ENSG00000251304, POLR3E, MLLT1, CNST, ROBO1, IFFO1, FCHO1,
SSH1, SLC25A22, CDIPTOSP, IFT38, CTSC, CDK12, AP003174.1, DCLRE1A, AC107294.1, FAM174B, ZNHIT1, ANKRD24, ZNF793, CLASP2, TNFRSF19, RPL29P29, MSI1, LINC02833, LAMTOR1, YJU2B, CACNB4, MYCNUT, RPS17P6, PRR13, ZNF12,
ENSG00000233516, RNF170, TEDC1, PRH1, ENSG00000280212, SMARCD2, ENSG00000144785, LETMD1, MC4R, ENSG00000139323, CNOT3, ECSIT, MBD5, TOM1L1, GBF1, RHBDD3, SBDSP1, RPL3, ENSG00000280183, AL008635.1, ZNF546, SEMA6A, CMKLR2, CHAC1, SIL1,
CUEDC2, SWI5, KRT42P, AC025030.2, GUSBP1, MYT1, TMEM60, SOX9-AS1, ENSG00000268266, KDM2B, TRAK2, ENSG00000271526, SPAST, LINC01264, LINC01465, SLC31A2, CDH17, ADAT3, AC126696.1, MIR3619, KLHL28, HDAC9, P4HB, GBA1LP, CFAP251,
ENSG00000176700, UBP1, CTNNA1, GRPEL1, LETM2, RAD51AP1, RBM25, PSMD1, CBLB, COX7C, CKMT2-AS1, TMBIM6, DENND4A, AP002892.2, AC093152.1, FAAP24, CCNYL1, MRPS14, ENSG00000255513, LINC00910, NRP2, ZBED6, TBL1XR1, HIKESHI, ARHGAP1,
PPP2R5B, APOLTP, ZNF587B, GTSE1-DT, PRMT5-DT, OTUD6B-AS1, TXNDC16, MALSU1, TTF2, ZNF646, LOC124902860, ENSG00000261067, SDC2, PROSER1, TRAJ3, MIR3178, MGLL, AC099788.1, RPS5P5, HNRNPH3, AL161908.2, HOXC4, ZNF566, CHRM5, AC108482.1,
LOC100506474, LOC101928893, ZSWIM3, NFYC, POLR2M, ENSG00000234789, MVB12A, DCPH1, PCM1, MAP2K5-DT, ENSG00000267280, ERGIC2, TMEM259, ZNF345, OAF, SOX2-OT, ACBD3, AAMP, PLEKHA8P1, ARHGAP24, TYW2, TCP1, TOE1, ZNF277, RBM48,
MARCOL, JMJD1C, BAX, TMEM139, ENSG00000268173, NT5DC2, ENSG00000182621, ZSWIM4, CSE1L-DT, TOP3B, ENSG00000268107, H2BC6, PHTF2, MRTFA, MGAT4C, FAHD1, PDK2, ST7L, ENSG00000260443, DHX16, ENSG00000214439, NUTM1, YLPM1, AP2S1, ZMYND8,
STX16-NPEPL1, PSMD3, ASB8, GPRC5A, RPL5P14, ECH1, SRGAP2, TLL2, PALLD, DDX49, ACAD10, KRR1, ENSG00000225742, AC016822.1, DSTYK, LYSMD1, TXNL4B, ATP11B, ZMAT2, YWHAH-AS1, EGFR, TCF12, ALG10, ENSG00000273269, IL23A,
ASPH, GABRG3, ARAP1, ENSG00000225928, HMX1, MYG1, ENSG00000268163, RETREG3, HOMEZ, ENSG00000228782, LGALS8-AS1, VPS13A, SPRY4, MYT1L, MIR3974, GFRA3, YIPF2, CHD4, LRBA, TLN2-AS2, CELF3, SLC39A10, TPD52L2, LOC100533667, GLB1L,
DHRS2, LYPD5, ASPHD1, POLE, PPP2R5C, R3HDM1, CAPRIN2, CIART, ENSG00000283549, CCNB1, ACBD4, CHD6, ZNF134, PMEL, AGFG1, DCTN4, CYB561, DBH, OXCT1, TIPARP, ANKIB1, TEFM, AC007497.1, NAA38, ERMAP,
ZNF408, DCBLD2, ENSG00000269476, PRKRIP1, ENSG00000278773, AP005120.1, ZIC4, SMC6, MTERF1, SNHG20, RNF5, CHMP3, TFB2M, EIF2B2, TPCN1, H2BC13, ENSG00000248537, NPTN, ENSG00000273046, SUDS3, GRID1-AS2, PPP1R12C, RTBDN, HERPUD2-AS1, CUL2,
TIAM2, VIPAS39, ATG2A, OARD1, RGS4, DCAF15, AUTS2, VXN, PLEKHH1, GTPBP3, PTPRE, AC093206.1, SIRT4, ABCB10, BACH2, RNU4-72P, ANKRD11, AL121583.1, ZNF227, ENSG00000268858, AC113398.2, LINC01128, TRAF7, ZNF417, CCT6B,
RAB11A, USH2A-AS2, ENSG00000233396, RBM4, CRADD-AS1, ITGB8, ENSG00000274121, JKAMP, MXRA7, ADD1, ZNF324B, ZNF26, WASF1, AC090607.5, MIR615, PCNX4, TRIM24, ZNF430, NDUFS8, SUGT1, TBL1X, MTFR2, ENSG00000133961, UBALD1, ENSG00000260131,
AC008543.5, AC051619.4, FAM66C, CDCA3, RN7SL531P, PRR11, LINC01275, RFWD3, ATP6V1FP2, RACK1, STK16, SRPK2, MED13L, AC023794.6, LINC02458, ID1, ENSG00000279865, FREM1, MICAL3, SLC9D1, CRTC2, C19orf44, SSBP2, RPS24, U2AF2,
ZNF785, ZMIZ1, PPP1R37, NPHP3, MAMDC2, FAM135A, PITPNM2, ENSG00000223436, RNVU1-27, ENSG00000278963, MRPL55, AD000671.3, MIR302F, FBXL13, MGRN1, LOC105373496, COQ10B, SLC12A8, RNVU1-19, SKA2, C5orf63, ZBTB6, ASPSCR1, DNAJB2, SIRAL2,
EGLN2, TBCD, SCYL3, POLR2J4, NFE2L1, ARV1, PDZRN3, URI1, MPDZ, ENSG00000257489, ZCCHC8, OTUB2, MYCBP2, CYP51A1, SAMD8, ENSG00000279708, ENSG00000267022, RAB11B, TTC22, UNK, LARP4, CA12, BCAS2, TPRN, PLD1,
IGFBP5, MRPL11, H4C12, RGS5, ORC4, TUFM, ZSCAN9, AL590787.1, RANBP3, RBFOX2, AC010387.1, ADPRS, RSPH4A, ENSG00000237053, TMEM117, AL161937.1, GSE1, ENSG00000269038, FAM163B, ENSG00000213228, ZNF599, ZNF555, ZBTB40, ENSG00000186448, IBTK,
CMTR1, ENSG00000220831, XAB2, AC004803.1, ENSG00000184220, TNRC6A, KATNB1, LURAP1L-AS1, BANP, GTSE1, VPS51, ZNF484, LOC124902477, ZNF155, ALKBH1, ENSG00000228288, SAFB, TMT1A, PBX3, MIR1284, AC021237.1, DHX9, AFF4, CFAP69, GAR1,
ENSG00000273432, BLOC1S6, ZNF429, GAPDH, PRKAG2, OAT, H2AC7, ELFN1-AS1, ZNF837, CAPS2, RMDN2, IMP4, ABLIM2, SNORD60, ANKHD1, PDIA4, PREB, PARM1-AS1, LNX1, MRPS23, SLIT1, ENSG00000279221, SNORA78, ENSG00000229666, SLC26A7,
RPL21P122, VPS52, SEZ6L2, ZNF548, RNF20, PSMB4, CABYR, B4GAT1, ALG11, ENSG00000267144, HOXD3, QTRT2, AC092611.2, EME1, CDKN2A, AP000721.2, AL136376.1, CHD3, FAXDC2, AC068473.5, COMMD10, ZNF142, DCN, MCOLN1, HCG25,
AC016556.1, SLX4IP, LINC00870, THUMPD2, SDHD, ATF6-DT, DET1, ENSG00000263252, SAR1B, SNORD43, SAFB2, CACHD1, ALK, PIK3R2, LRGUK, ARMH3, AJUBA, LINC00240, GGH, AK2, INO80D, PPIP5K2, SPTAN1, ZNF687-AS1, PPP3CA,
MAP1LC3B, AL122010.1, CDK6, ELMOD3, RSPH1, RHOB, AC092138.2, HSPA6, AC127002.2, CCDC142, ADGRL1-AS1, HOXA11-AS, LARS1, B3GALT9, ANKMY1, PRKAB2, ENSG00000261471, DGKA, PIPOX, LNPEP, EPDR1, CKS1B, EMC8, UAP1, FHL1,
MIR449C, LOC107986448, ZNF609, ATR, BCL9L, AL356289.1, GPR137C, LAMTOR2, COPS7B, CIC, PXN, UCHL5, CPNE4, ANGEL2, DYNC2I1, ENSG00000231764, C6orf62, DDX20, TP53, ERCC6L2, CAND1, LTB4R2, HYCC1, HOXB8, AC010745.4,
RTN4IP1, NECTIN1-AS1, NUP58, KRT13, LINC02620, ENSG00000269646, SLC36A4, COMMD4, GPSM2, CEP43, RNU6-67P, H2AX, ATCAY, OSTM1, PEX1, E4F1, GDF5, PTCD3, AC245014.1, KDM4B, STUM, AC068205.2, GBA1, ENSG00000258674, PACS1,
AC109597.2, ARID1A, GNRH1, ENSG00000258711, WWP2, TMPO, LEMD3, CPLANE1, LIX1L-AS1, PRRC2A, NEK2-DT, GPR85, LMBR1, ENSG00000236944, RAB3GAP2, VPS13C, RPL37, LINC-PINT, MMACHC, C12orf43, HMGB2, C1orf185, CD27-AS1, ENSG00000251537, ENSG00000223473,
DAAM1, HARS1, SEC14L1, LAMA3, CRAMP1, HARS2, AC025283.2, LPIN2, RSRC1, LCMT1, ZNF587, AL355076.2, GPBP1L1, AP002761.2, LOC102546299, HAND2-AS1, H3C11, FYN, CDC25C, MAD2L1BP, ENSG00000242791, EYS, AL160006.1, B4GALT5, CDIPT,
SLC25A23, SPINK5, PACRGL, SATB2, STRADB, ENSG00000237879, TDP1, DDX11, ENSG00000239969, AL591848.3, CALM1, VARS2, RARA, ATPSCKMT, AL133343.1, KCNT2, CEP120, ZNF317, FAM222B, ENSG00000241888, ZNF790-AS1, NFATC4, MAP3K4-AS1, RBP3, TMX2,
SMC4, TRUB2, ENSG00000179082, FAM227B, DIAPH1, ENSG00000233108, PXMP2, EFTUD2, TSPAN19, TMEM160, LINGO2, DOC2A, ENSG00000225880, GGCT, ENSG00000261227, SF3B6, GLRX3, ZNF510, CDC6, FBXO34, KDM4D, ENSG00000174840, LINC02623, DLG1, APBA1,
ENSG00000231567, ENSG00000241098, LIMS1-AS1, SUCNR1, PRPH, ZNF267, GFM1, H2BC12, AL035420.3, LOC124903523, RN7SL371P, CGRRF1, LINC01116, LINC00327, AC009152.1, METAP2, ZBTB3, ZNF473-AS1, MDS2, SIRT6, CLSTN3, ENSG00000259466, LINC01844, ZNF225, AC023906.3,
PFDN5, MTA3, CCDC59, FCHSD2, FAM120AOS, OIP5, ENSG00000256100, SLIRP, ETV6, NIP7, RAPGEF6, LANCL1, GLTC1, GABRA1, DNAH7, SERP1, FERRY3, PI4KA, MYO1B, MFSD12, AIFM1, TUBA3FP, DDX47, LOC124906892, NDUFAF1,
MDH1, GPHN, SNRPE, ANXA11, LINC02044, TCERG1, POLQ, DCTN5, HMGB1, SEC61B, AIDA, KLHL20, ENSG00000231827, DOCK4, KCNIP2-AS1, NDUFA5, ENSG00000115239, ANLN, ANKRD13A, BLOC1S5, ENSG00000235159, SAMD13, ADAP2, EAPP, TUBG1,
COX5A, ENSG00000230428, DLC1, AL359694.2, UTP11, XBP1, ENSG00000231294, AL162391.1, THAP10, ADPGK-AS1, NFYB, CCDC163, BTBD7, SPNS1, ENSG00000229345, CALCOCO1, RAB11B-AS1, LITAF, BAIAP2, GATAD2B, BCDIN3D, ZBTB20, AREL1, USF1, BCR,
ENSG00000004866, PHKG2, DEPP1, ENSG00000258999, C22orf39, CAPZA1, HSPB1, SIX3, VEZF1, GABPA, LINC00869, DDX41, BRAT1, GLRX5, HMGN3, DNAJC18, SUSD1, SNRPB, C19orf81, LINC02815, RARB, PHACTR3, PLA2G4E-AS1, BUB1B, CSDE1,
RNU6-920P, CASP8AP2, STT3A-AS1, RPS19, PYM1, AC010768.2, EIF4A3, EHMT1, AC103724.3, CYSRT1, SEZ6L, BCL2L13, ANKRD40, MYH3, PRR4, SCN1A, ENSG00000258627, SEC22B, ZNF584, AVPR1B-DT, LOC105274304, DIRC3, RN7SL518P, ENSG00000236414, VAV3,
UBE2S, TRMT61B, COG8, AC242426.3, TDRD3, STARD10, SPTBN4, LRRC51, ICE1, SUGT1-DT, HAPSTR1, PGF, HOXA3, MAPKAPK5, RNA5SP178, LRRC28, SNCAIP-AS3, POC5, AC242426.2, UFD1-AS1, SF3B4, USP54, ENSG00000269533, PTRH1, NFATC2IP,
BCLAF3, ERO1A, TMEM272, DLG2, FBXO9, CHD7, STRADA, ENSG00000261002, RMND1, LMBRD2, AC100871.2, IPO8, SIX3-AS1, ZSCAN5A, GNAI3, PLXNB2, COG3, RNU7-27P, TRAJ57, SLC39A9, CHKB-CPT1B, ENSG00000197099, SLC17A8, ENSG00000276074, WNK1,
ABHD16A, NFE2L1-DT, ENSG00000248766, GRM7-AS3, CALD1, THADA, PRMT5, NUSAP1, COPS8, MRPS21, AC099554.1, ULBP1, AC010745.2, ING5, BCAR1, BCL7A, ZNF689, POLG, ALKBH7, ATP5PF, ARHGEF12, VCP, PCBP1-AS1, BRCA1, GPATCH2,
HOXA-AS3, H2BC7, PEX3, ZNF56P, SUN2, ALG2, GALK2, TFPT, MPI, SLF1, CCKAR, MSI2, ELP3, LOC101927259, CACNA1D, NUP205, PANK1, ENSG00000262879, KNL1, DIPK1A, ACVR1, EFNA5, ZNF582-DT, AC015967.1, ATP5MF-PTCD1,
ENSG00000274884, TPM1, FTL, CLASP1, ASB7, MIR181A2HG, SULT1C4, WRAP53, GON4L, ZNF503, CPS1, RNF6, BTN3A1, PIGB, NPHP1, TMEM41B, METTL13, AAAS, ACOT8, RAB30-DT, ZNF226, ENSG00000257379, NHLRC3, ENSG00000269473, CLPP,
EXOC4, GALC, ENSG00000278144, AL391097.2, LINC02482, ZNF8-DT, ENSG00000267340, RNA5SP281, ARHGEF3, ENSG00000264187, ACTR6, RNF216, BAZ2A, SECISBP2L, ENSG00000258611, PDE4B, ZNF25, DUSP3, SOD2, PALB2, PTMA, TNRC18, ENSG00000269145, AL513304.1, MIR4505,
ENSG00000266904, SCLY, NBR1, SPC24, MARF1, TMCO6, CHKB, GLS, CDK5RAP2, ZNF304, RPS24P12, SZRD1, DTWD1, RNF215, ZNF580, SLC7A7, ENSG00000269307, SLC6A15, MED29, POLR1A, METTL3, PABPN1, ARID1B, ARB2A, LINC01780,
AC012366.1, ATP6V1G2-DDX39B, S1PR1, AKAP3, ENSG00000251131, ENSG00000204003, ENSG00000235790, MORC3, MSTO1, SMAD6, MARCHF3, RECQL, C12orf76, MTRF1L, ZNF394, RNPS1, GTF2E1, PPP3CA-DT, EDNRA, EOGT, SLC15A4, RAB13, OXR1, NSUN3, TNNT2,
TRMT2A, RABEPK, LOC105375050, RBMS3-AS2, ABCB9, TDRD7, ZSCAN12, RNU1-132P, ENSG00000272888, ATG12, RN7SKP125, MIR1207, TARBP2, MIR346, AC072062.1, RASAL2, TLE6, LOXHD1, TPRKB, SP2, AL445649.1, CWC15, TRIP10, MIR99AHG, TLE4,
TXNDC11, ENSG00000203363, PRRT2, ACSF3, LINC02525, CCDC146, PMVK, MED19, NACC1, LOC100996660, ENSG00000271918, B4GAT1-DT, ZNF581, AC011495.3, TPP1, USH2A, USP22, UBR3, MTO1, ATP1B3, DUSP6, MORF4L1, ZNF687, RPL23AP94, SYT1,
ENSG00000267002, ZNF234, HEXIM2, ENSG00000256028, PPP1R15A, RFT1, H2BC20P, LINC01192, ENSG00000235363, ENSG00000233509, FBXW9, EFCAB6-DT, NCOA7, RNVU1-28, AHSA1, ENSG00000225938, PAFAH1B2, MIR4999, LNCATV, SPATA17, NAA25, SYNJ2BP, LINC01567, AC090630.1, ENSG00000272662,
ZNF668, ENSG00000242552, AC121761.2, ENSG00000255966, C1D, FCF1, COX8A, LINC03011, PRPF4, RDH11, ZNF572, CDC23, HMGXB4, TSFM, PCDH15, TOGARAM1, GRN, ATF3, CCDC9B, ENSG00000276107, VPS39, TMEM79, ENSG00000281126, LOC124903031, BCAS3,
RCOR1, TTC13, ENSG00000257839, KIAA1671, PPP1R3D, TFDP2, TIMM44, NCAPG2, HOXA13, CMTM2, SLK, DPP6, SF1, ULBP3, ZNF439, HSPD1, S100A11, CEP250, ELAPOR1, HINT3, CACYBP, LINC02391, ZBTB45, UHMK1, FNDC3A,
GCLC, CGGBP1, NAA16, BCS1L, NCBP1, UMAD1, MIEF2, PNPLA6, RNU7-127P, FAM220A, PARG, ANAPC13, TTC16, RNF216P1, AP000821.1, RAB27A, LINC01250, ELMO1, LINC02292, ENSG00000251011, RNU6-92P, ZSCAN32, HSPE1-MOB4, ENSG00000250061, CD101-AS1,
CLEC16A, MEG3, ENSG00000228044, OLA1, KIF21A, GHET1, SSR3, NKX6-1, ABCD4, ZNF680, SRSF7, MAX, TOMM7, SNX17, CAPN10, AC099508.1, DTL, STAT1, ANAPC11, SLC35B4, SEMA5B, MCL1, LINC01411, ENSG00000259059, EYA1,
APH1A, PKN2, TMEM248, CTDP1, RNU6-826P, CENPF, POLR3C, CORO1C, GALM, CCT5, FBXO22, NCAM1, RNU6-2, CIAO2A, LMBR1L, MICB, AC002310.2, ZNF169, EIF2B4, CYP4V2, LOC102724768, TXNRD1, LINC01629, MRPL3, GPBP1,
PPP2R3B, TTC23, ENSG00000224407, SRSF1, ENSG00000264920, LINC00856, ENSG00000232912, COQ5, DCDC2, YWHAH, IPO4, P2RX6, U2SURP-AS1, UBA5, CASC3, ENSG00000273137, ENSG00000254678, MED30, ERCC6L2-AS1, AC018521.4, FKBP3, EML2, ADAT2, RAPGEF2, PGAP4,
ADAMTS1, ZNF493, RBL2, MIR100HG, ENSG00000224157, ZNF627, TM4SF4, ENSG00000259595, RPL31P13, EHMT2, MIR1289-1, INTS7, NUP35, ZNF503-AS1, ENSG00000196295, FICD, ATL2, ENSG00000228481, AGA, LMO1, DDX46, LCN6, ENSG00000277752, C3orf38, ZNF654,
ZFHX3, ZNF329, ANXA2, TRAJ56, HIPK1-AS1, LIMA1, AC124067.1, GLIPR1L1, ATP6V0E2, USPL1, RASAL2-AS1, TSSK6, MRPL47, TBX2, AKAP11, TLDC2, DNAJC25, RPL24, TMEM69, NBEA, FBXO31, MTR, AC096734.1, SLC38A9, CSNK1G1,
AL627171.1, GALNT13, RPS2, SEPTIN7, STAG3L4, CD63, AC051619.8, SHLD1, IQCH, SLC33A1, NOP53, PRKCH, HSD17B1-AS1, COPZ1, ZIK1, TEDC2-AS1, STON2, FAR2, DNAJC25-GNG10, FUZ, FRMD6, CACNA2D1, AC026688.2, CLDN15, AC005597.1,
CENPA, AC087235.2, H3-3B, RBMS2, PIGP, PPP2R1B, IFT27, ZNF92, ETNK1-DT, PTCD1, AP000769.2, EPOR, USP5, PEX39, ZYX, CWC22, RNF150, HSPE1, SNRPD3, CENPQ, DIAPH1-AS1, PLEKHA6, SIPA1L1, Z93930.2, ICAM2,
AL136987.1, VPS50, LINC02366, ENSG00000229989, POLG-DT, MFSD6, ENSG00000163156, TBX3, TBC1D14, CHD1, BHLHE22-AS1, CNOT10, ANKRD28, HCG20, SLIT3, AC009305.1, ZNHIT3, LOC105372725, ZNF529-AS1, ZNF582, SKIC8, IMP3, AP3S1, LY6S-AS1, HTR1A,
CCNY, RNY1, RPL32P3, LOC100652758, MMUT, ENSG00000197912, NDUFA13, CRTC1, FLCN, NRSN1, CLCN3, PEF1, AP001437.1, ZEB2, ENSG00000227014, ENSG00000186369, PHB1, AC005828.4, AC013394.1, DDX11-AS1, MAP3K3, PNKP, LOC102723834, ABCB8, KLHL25,
RNVU1-26, NCKAP5-AS2, RNU4-22P, SCML4, LRRC4C, LRP12, SMNDC1, SCARNA16, PPFIA3, FAM204A, ING3, MNT, RNU6-8, RETSAT, POLR2J3-UPK3BL2, ADGRE5, COPS4, APOLD1, DCAF11, TTC31, LINC01970, FDXR, VWC2L, IFIT2, ZNF132,
LINC03051, ZNF500, AHCYP7, SPIRE1, TIMMDC1, AC106028.5, DHX38, ENSG00000273701, AL157937.1, SRD5A3-AS1, ERH, LIN37, C16orf95-DT, RPL38, GTPBP2, SOS2, ANKHD1-EIF4EBP3, WDR7, DRGX, BICDL2, BID, ENSG00000255725, SEL1L, ENSG00000255790, DDA1,
HAGH, GOPC, SCDAL, ENSG00000255198, QRSL1, TRMT1, ZNF789, ZNF350, UBXN7, VLDLR-AS1, MEF2D, RNA5SP275, MVD, ENSG00000232044, SND1, MIR618, TENM4, ENSG00000253623, MRPL18, RNF8, REPIN1, ENSG00000267188, ENSG00000230482, ARHGAP26, FASTK,
GANAB, ATP2B4, LOC124901449, TIMM23B, EFCAB6, ZNF518A, LOC124904403, LOC105374235, HBP1, NSMCE1, ENSG00000280987, PGAP3, RAD51B, PHF14, RUFY3, LINC02028, FLYWCH2, ZNF614, GOLT1B, P3H4, CYSLTR2, ENSG00000268750, OTUD6B, LPIN1, ERC1,
AC025031.4, MEIS2, FASTKD4, SPG11, RPS7, IL34, CDC42BPA, ASNSD1, ATF6, AL731537.2, ENSG00000261832, KHSRP, RFX1, SPAG9, MED28, CNTN6, POU2F1, TMEM101, WDR75, ADGRF5P1, MLLT6, CCNB2, FMNL3, PDCL, ENSG00000256725,
CAPN10-DT, ZFHX4, RNA5SP30, SLC29A1, RNF40, ARMC6, ZMAT4, GAR1-DT, STIL, ENSG00000246560, KCNAB2, DLGAP5, DYRK1A, GTF2H4, MIR6815, PPP1CC, CENPU, ZNF790, GPR108, PET100, UNC79, ATP7B, RIMS2, HERPUD2, PMS2P4,
ENSG00000228065, CRABP1, AC092958.2, IFTAP, IPO11, NCAM2, AGPAT1, PCDHB16, ENSG00000111780, TUBB2B, ZNF552, AC011731.1, PFDN4, PPIL4, RAB2A, LOC105370047, FRMD5, PTBP1, NFKBIB, GPAM, DIABLO, VMA22, RAB6C-AS1, SELENOW, MACROD1,
MN1, KBTBD8, PSMA1, SALL4, KLHDC10, KNSTRN, ENSG00000277496, USE1, TRAPPC1, ANKRD54, AL359915.1, NUDT4, XPNPEP1, HIRA, AC005786.2, CCDC33, AC091820.2, RND3, KLC4, ASF1B, TMEM229A, LINC02593, NGDN, PCGEM1, ENSG00000105889,
AC080013.3, PHF12, ATF7IP, ENSG00000259522, MIR600HG, ASB5, RAI14, ARMC10, MRPL28, EID2B, RERE, CDK19, ENSG00000280129, ENSG00000237453, CDK17, DNMT1, TSPAN8, LRIF1, COG7, WASHC3, AL354956.1, MBNL1, EIF1AD, RO60, LINC02739,
AC005828.2, FAM117A, RBM17, AL451085.1, CEP164, AC010280.1, FZD2, C11orf65, VPS41, RTRAF, ERBB2, ALYREF, RANBP1, MYO19, ID4, GIN1, UGGT1, AC134349.1, PRKCE, ENSG00000249245, ENSG00000273297, STT3A, ZNF586, INTS5, FABP12P1,
AC068389.2, GSX2, HIST1H3B, LRRC27, RPN2, ADPGK, FGF19, RNVU1-15, CTDSPL2, RGS12, AC010319.3, ETV5, SEMA3A, NSMCE1-DT, ZSCAN5A-AS1, TADA2A, MBNL1-AS1, CCNG1, ZNF30, TOB2, MXI1, AC073896.4, CDC40, MBD4, RAB39A,
HES1, RNF144A, C1orf105, EVI5L, SMARCC2, LRPPRC, PAN2, KCTD5, CATSPERD, SNAI3-AS1, GLIDR, RBM28, SVIL, C6, OGFOD1, MLC1, BCYRN1, FEZ2, ITFG1, NDUFAF4, AL392172.1, SKIDA1, SLC44A3, TGDS, ENSG00000267550,
CDKAL1, COA6, DCAF8, DIS3L2, MSANTD4, CYTH1, CTNNB1, COX16, ATP6V1E1, SREK1IP1, ZNF74, CHD2, STAT2, ZC3H11A, AC132872.1, BRD2, ZNF221, ADSL, RNF4, PSMA6, RAD9B, ELL2, SEMA6D, TCTN3, AC105389.1,
FUT8, TUBD1, CLN3, LDB3, ZNF229, AC135050.4, ACTN1, MAPK8, REV1, ABCB1, DPYSL2, RERG, LOC124904769, ATF4, PXMP4, EHD4, TTC12, ZCCHC9, AC018653.3, MAP2K5, RPL26, WTAP, H2AC13, CASZ1, TMCO5A,
TNS1, AL592431.1, PABPC1, AVPR1B, CEP20, ENSG00000260657, ABCA12, EIF2A, SLC39A1, TROAP, ENSG00000273674, FBXO46, RSPH14, AC009522.1, POLR2B, TRIO, AL157832.2, LINC00877, EIF4A2, SH2D3C, UBE3B, CNIH4, PCNX4-DT, CFDP1, MACROD2,
ENSG00000251550, VPS29, TPRG1, ENSG00000275634, AC009163.6, DPP9, PRPF31, ENSG00000277129, MED28-DT, MFSD8, ITSN1, SYF2, GNG2, ARID2, GS1-278J22.2, ZNF749, RPL21P33, TNKS, LINC01322, CHRNB4, FIP1L1, SRFBP1, TOR2A, KIF18B, TENT4A,
SIX4, UFSP2, NUP43, PHLDA1, RPS6KB1, USP40, NEAT1, ENSG00000281010, SYMPK, RRN3P1, ABCA15P, AC093249.2, ENSG00000278918, QDPR, RTCB, WDFY4, AL139120.1, ZNF577, LRRTM3, PWP1, NFKBIL1, PWWP2A, MATR3, MALAT1, RMP64,
ALOXE3, CREBL2, VEZT, PTCH1, SLCO3A1, TJP2, RALGAPA2, ZNF585A, SHPRH, NIN, RNF32-DT, HMGCR, CEP41, DPH7, HDAC8, ENSG00000236437, ENSG00000270876, COPE, ZNF682, H4C8, COTL1, YARS2, WDR91, MIA3, MIR335,
RNASEH2A, SNX27, NUDCD3, VLDLR, ZNF202, CCDC89, RELCH, CHSY1, ANO6, MLH3, MYLK3, SLC7A11-AS1, FDPS, AC004832.4, AL121768.1, CNTRL, SYNJ2BP-COX16, RIC8B, ENSG00000279068, PIGBOS1, ENSG00000237234, PAK4, RHOBTB3, ENSG00000227854, NDUFB5,
MAPKAPK5-AS1, UBE3C, LOC100506274, LOC100421257, CCND3, KLRK1-AS1, ZRANB3, C14orf119, BABAM1, RN7SKP276, ZNF529, SVOPL, DDX10, ENSG00000232630, TRAPPC3L, PAF1, TMEM231, STPG1, RPA3, ENSG00000250910, HNRNPUL1, ENSG00000271500, TUBGCP6, RSAD1, MED1,
BCL11B, ENSG00000230124, NR2F1, ZNF384, SNORD95, VRTN, MRPL52, LRRC49, ENSG00000203709, CNOT1, TMTC4, NHLRC2, MAPKAPK2, COX20, AFG2A, KANSL1L, LGALS8, MIR199A2, ETV1, ZNF793-AS1, CILP, GOLGA4-AS1, ENSG00000279362, ZIC1, MRPL2,
ZNF503-AS2, NFYA, TCF4, ENSG00000279446, SSBP3, TMPOP2, RPL27, ATP6V1G2, ZNF174, AC068196.1, NOP10, ENSG00000240790, AC034229.1, C14orf93, ACTB, COBLL1, VKORC1, NUMA1, CALM2, SULT2B1, SDK2, COPS7A, GARS1, GOLGA2, ESS2,
RBBP5, PIGM, EFCAB11, AC034102.3, H2AC25, NCAM1-AS2, ABAT, DRC8, G3BP1, AL596244.1, MRPL44, OLFM3, SCN9A, QARS1, DLX6, ENSG00000225416, PDE6D, NDUFA12, SHANK2, MCM3, ABCF1, FKBP10, MIR7702, AIRIM, PKMYT1,
RNF19A, KLK10, MAGI1, CNTROB, PATL1, ENSG00000256206, ADNP, LIX1L, PRR5, SMG5, EIF2S1, MTUS1, ENSG00000260778, LOC100289230, ZNF433, ST3GAL6, TNPO1, AC009127.1, RNU6-7, AC004870.4, SHC1, AC098934.4, HOXA6, RN7SKP234, KRIT1,
METTL8, Y_RNA, GINS4, NPHP4, SLC25A25, ZNF491, NBEAL1, BRMS1, PRKACB, LDLRAD3, CCDC68, UBR5, HIBADH, ENSG00000272869, CDH19, GLCCI1, MDC1, MIR4285, SLC8A1, EPN3, LINC01851, AC100830.2, ETFBKMT, ENSG00000224505, FEM1B,
CHD9, GOLGB1, U2SURP, AC002101.1, CHD8, POLR1H, GNPTAB, SIN3A, DIAPH3, PKD1L2, ENSG00000261215, SCAMP4, SNHG19, CCP110, DPH2, IGF2BP3, SLC17A2, PLA2G6, BPNT1, RNU4-1, ZNF331, EXOSC2, PRMT1, GADD45G, MRPL27,
ENSG00000279901, IFT20, SLC35F2, CWC27, NDRG4, AC023509.3, TIMM8B, MCM3AP, NPLOC4, CHPT1, MPP4, CNTN2, ENSG00000166272, RBM19, MAIP1, AMBRA1, ID2, CNPY2, TAF1A, NUP93, SORL1-AS1, SART1, TAGLN3, TMEM126B, SLC25A16,
ATP5MF, AKAP1, NCOR2, NECAP1, OIP5-AS1, RBM39, TEX26-AS2, CEP95, ACTR1A, EXO1, METTL25, ZDHHC20, DDX50, SERPINI1, ENSG00000245552, RP1L1, LCMT1-AS1, ENSG00000253852, C2CD3, ENSG00000259053, PRPF6, H4C5, GULP1, KIAA0319, GUCD1,
KRT36, ENSG00000243402, RABL3, GRWD1, ENSG00000256632, USP3, ARL6IP5, RSPH1-DT, SMAD1, LINC02823, ENSG00000251291, WDFY1, COX4I1, CEP63, ENSG00000226445, DACH1, KANSL2, TAPBPL, AP000233.1, ENSG00000261645, ZNF773, RNU4ATAC3P, AC092979.1, AL080284.1, FTCDNL1,
PNISR, KLF5, SRP9, PSMC1, NUDT21, RN7SKP265, AC022098.4, KRABD3, DHPS, HP1BP3, ZNF264, MIR548F3, H2AC12, LINC02303, MDM4, ZNF649-AS1, ANGPT2, SUPT5H, ZNF419, PDCD10, VAMP1, CIDEB, CYTH3, SF3A3, TAF1A-AS1,
FANCM, SLC30A10, SLITRK6, LEMD2, LRRTM2, CEP89, ZC3H12C, ZNF283, MRPS33, BAHCC1, ENSG00000254594, TSC22D1, GNAS, WRN, DAD1, AP4E1, AGPAT4, LOC124900535, UTP25, TOMM70, ENSG00000272894, PSMG4, LOC730098, MBNL2, NRIP2,
TMEM245, RAD52, ENSG00000251675, NUF2, ZNF688, POLR1HASP, LINC01676, RNVU1-6, NR2F2, DMAC2L, KAT7, KLF13, LYRM7, TMEM106B, NDUFA9, GAP43, SRP19, RPLP0, CFAP119, ENSG00000263809, ENSG00000227755, TUBB2BP1, ESYT3, PNKD, RAB30,
TAFA2, H3C13, MKKS, TLE2, TNFAIP1, MROH8, FCF1P3, USP30, ESRRG, DDX18, POP5, DEFB130A, GRAMD1B, KBTBD11-OT1, MTERF4, ENSG00000272692, LOC127814295, EIPR1, TMX2-CTNND1, WDR35, CRTAM, ENSG00000179141, ZNF222, ILF2, SCN8A
